PMC5040224 F2
Homo sapiens, Enrichr library PFOCR Pathways 2023

Study: PMC5040224
Set type: genes read from a pathway figure of a published paper
Resource: https://pfocr.wikipathways.org/

Genes (11):
BMP2, BMP4, DKK1, DKK2, GSK3B, LEF1, RUNX2, SMAD1, SMAD2, SMAD3, SMAD5
